Disease: multiple types of congenital heart defects 6
Species: Mus musculus
Database: Alliance of Genome Resources disease annotations
Description: A congenital heart disease that is characterized by a congenital cardiac malformation characterized by atrioventricular concordance and ventriculoarterial discordance and that has material basis in heterozygous mutation in the GDF1 gene on chromosome 19p13.
Identifier: DOID:0060772
Synonyms: CHTD6; congenital heart defects, multiple types, 6; dextro-looped transposition of the great arteries 3; DTGA3
Parent terms: is a autosomal dominant disease; is a dextro-looped transposition of the great arteries; is a Congenital Heart Defects, Multiple Types
Evidence codes: IEA electronic annotation

Associated genes (1):
- Gdf1 (growth differentiation factor 1): implicated via orthology, IEA based on GDF1 (Hsa)
